# ABalaaaparl

Organism: Caenorhabditis elegans
Source: Alliance of Genome Resources curated wild-type expression

embryonic cell

Genes expressed here (2):
- elt-6 (Transcription factor elt-6): (Nematoda Life Stage, in situ reporter) PMID:11532911
- egl-18 (Putative transcription factor egl-18): (Nematoda Life Stage, in situ reporter) PMID:11532911

Identifier: WBbt:0006033
Parent terms: is a apoptotic cell; is a embryonic cell
